GO term: T cell differentiation in thymus
Species: Canis lupus familiaris
Database: Gene Ontology annotations
Description: The process in which a precursor cell type acquires the specialized features of a T cell via a differentiation pathway dependent upon transit through the thymus.
Identifier: GO:0033077
Synonyms: thymic T cell differentiation; thymocyte cell differentiation; thymocyte differentiation
Parent terms: is a T cell differentiation
Child terms with annotated genes: thymic T cell selection (8)
Aspect: biological process
Evidence codes: IEA electronic annotation

Genes annotated directly: involved in, IEA (4):
- FADD (Fas associated via death domain)
- GLI3 (GLI family zinc finger 3)
- RAG1 (recombination activating 1)
- ZFP36L1 (ZFP36 ring finger protein like 1)

Further genes annotated to more specific terms (7):
- ZAP70 (zeta chain of T cell receptor associated protein kinase 70)
- CD3E (CD3 epsilon subunit of T-cell receptor complex)
- CD3D (CD3 delta subunit of T-cell receptor complex)
- AIRE (autoimmune regulator)
- CD3G (CD3 gamma subunit of T-cell receptor complex)
- CCR7 (C-C motif chemokine receptor 7)
- JAG2 (jagged canonical Notch ligand 2)
